Organism: Homo sapiens
Source: Harmonizome dataset TargetScan Predicted Conserved microRNA Targets
Set type: microRNA
Association: target gene-microRNA associations predicted using conserved miRNA seed sequences
Measurement: association by computational motif search

Genes (253):
ANXA4, UBE2D2, FBXO21, R3HDM1, METTL8, ASB16, IDE, PAPPA, ZNF546, CAPN6, DMWD, RIMS4, FBXW11, DLGAP2, GPR26, RAB5B, ATP6V1A, USP2, GRIN2D, ZFP30, FCHSD2, RICTOR, CCSER2, PRRG3, MNT,
PURA, KCMF1, DPP8, MAFB, ANKRD49, DCAF7, NKX3-2, S100PBP, VSIR, FHIP2A, CEP350, MON2, SMG1, UBE2Q1, COL5A2, GMFB, AMMECR1L, FAM131B, UQCC1, GPR68, RNF144B, YIPF6, GCN1, HOXB8, CHD9,
ZSWIM6, FNBP1, CBX5, RAPGEF2, TRANK1, ZFHX4, TTC16, RASSF1, RAPH1, GDF11, ELAPOR1, CDCA8, SREK1IP1, PIM1, TET3, TENT5C, TAOK1, CDKAL1, PIK3R1, AXL, PRR3, MEIS1, DCAF11, SAP30L, EEIG1,
ZNF286B, CCDC8, ZNF286A, NUDT3, RPS10-NUDT3, NAV1, SENP5, MAN1A1, SERTAD3, TEX261, SLC6A6, SHMT2, LOC100533997, CD4, MAGEA5P, WNT1, PCDHGB1, PCDHGB2, PCDHGA8, PCDHGA9, PCDHGA2, PCDHGA3, PCDHGA6, PCDHGA1, PCDHGA10,
PCDHGA11, PCDHGA12, PCDHGB7, PCDHGB6, PCDHGB5, PCDHGC5, PCDHGB3, PCDHGA4, PCDHGA7, PCDHGC4, PCDHGA5, ZFYVE1, PCDHGB4, PCDHGC3, CNTFR, IGF1, MAGED4B, SMARCD2, MAGED4, TOM1, AGPAT3, EPN1, PTPRT, CORO6, ZBTB39,
PIF1, CTNND1, PHLDB1, SREBF1, GLP1R, SYN1, BBC3, FNDC5, PFKFB2, GLIPR2, CAMK2A, MBD6, SPEG, ST8SIA2, MXRA7, ZFHX2, ZSWIM5, DLG2, DISP2, COL8A2, ARHGEF17, DLX3, SHANK3, PLEKHG5, UBE2W,
VSIG10, KSR1, PDE1B, STAT3, TTBK2, EIF2S1, FAM53C, CAPN5, FAM222B, CPLX1, LZTS3, TMPRSS2, SRF, SCN2B, USF2, HIF1AN, RTL5, LMX1B, EFNB1, SLAIN2, ZFP14, SRSF1, KCNAB2, KLF12, DNAAF9,
ZFTA, FAM219A, PAX5, SERBP1, SOCS3, TANC2, PHOSPHO1, CLCN5, SGMS2, KIF1C, PTPN7, NXPE3, GGA1, ANO6, NKIRAS2, NCS1, PPP2R2A, SHOX2, CASK, PHC2, SPNS2, KIF21B, PSKH1, LIN54, CFAP44,
CUX1, CLYBL, GNAI2, LRRC10B, BAZ2A, RLIM, CDIP1, EFR3B, RAB3B, VPS53, WIZ, NFASC, TRMT61A, WDTC1, TRIOBP, LSM8, ATXN7L3, NEURL1B, DIAPH1, GUCD1, BAIAP2, DCANP1, TCF4, RIOX2, ATG13,
SLC12A4, GPR180, ANKRD40, ST3GAL2, AREL1, SHC1, PLXNA1, CBL, CNP, SOX12, CREB5, FAIM2, MAPK1, ZDHHC9, GRIK3, SLC24A4, HIPK2, TSHZ2, SLC25A53, RIMS3, AKT2, FOXK1, ANKRD52, NFIB, C6orf89,
WASF2, MIDEAS, CYB561D1

Gene set: hsa-miR-4695-5p
Link: http://www.targetscan.org/cgi-bin/targetscan/vert_70/targetscan.cgi?mirg=hsa-miR-4695-5p
